Organism: Escherichia coli K-12
Source: Enrichr library PPI Hub Proteins
Set type: proteins that physically interact with the named protein or belong to its complex
Resource: http://amp.pharm.mssm.edu/X2K

Genes (132):
aceE, ftnA, ADE, adk, argD, asnB, aspA, avtA, nadE, carA, cbpA, clpP, CNPY3, COL4A2, ispD, dadA, eaeH, fabA, fadB, flgH, fliT, folM, cra, gapA, gatD,
gatZ, gldA, glk, glnB, gltJ, groS, hfq, hisB, hns, htpG, hybO, pstS, lacA, lacZ, lysA, MARK3, opgG, metK, mreB, maa, nanK, narY, narZ, CI, NUCB1,
nudC, nuoE, mutM, ompA, ompF, PACL, pdxH, pepD, pflB, ppa, ppsA, hypC, pta, purC, putA, pykA, gatA, rbsA, rho, rhsC, rhsD, ribF, rnc, rplA, rplB,
rplC, rplD, rplE, rplF, rplJ, rplL, rplM, rplN, rplO, rplP, rplQ, rplV, rplW, rpmB, rpmC, rpoB, rpoC, rpoZ, rpsA, rpsB, rpsC, rpsD, rpsE, rpsG, rpsI,
rpsJ, rpsK, rpsN, rpsS, rpsU, rspA, sdhA, sdhB, trmA, slyD, carB, sucB, tdcA, tdk, thrA, topA, USPL1, uvrA, uxaC, luxS, ybiW, ycgL, ydiH, yfaS, prmB,
yfiF, tapT, fabY, epmB, ftsH, sad, yniB

Set: TIG
